Gene set: PMC2694412__F6
Species: Homo sapiens
Database: Harmonizome dataset PFOCR Pathway Figure Associations 2024
Description: Somatic mutations affect key pathways in lung adenocarcinoma (Pathway Figure Optical Character Recognition, )
Study: PMC2694412
Link: https://pfocr.wikipathways.org/figures/PMC2694412__F6.html
Set type: pathway
Association: protein-pathway associations extracted from figures in published literature
Measurement: association by literature curation

Genes (15):
APC ATM CDKN2A CTNNB1 EGFR INSR MDM2 MTOR NF1 PTEN RB1 STK11 TP53 TSC1 TSC2
